# METYROSINE

Organism: Homo sapiens
Source: DSigDB
Evidence: approved drug, ChEMBL activity

Targets (5):
- CYP1A2 (cytochrome P450 family 1 subfamily A member 2)
- CYP2C19 (cytochrome P450 family 2 subfamily C member 19)
- CYP2C9 (cytochrome P450 family 2 subfamily C member 9)
- CYP2D6 (cytochrome P450 family 2 subfamily D member 6 (gene/pseudogene))
- CYP3A4 (cytochrome P450 family 3 subfamily A member 4)
